INTS1
Homo sapiens, miEAA, miRTarBase mature

microRNAs (6):
- hsa-let-7b-5p
- hsa-miR-218-5p
- hsa-miR-615-3p
- hsa-miR-769-3p
- hsa-miR-769-5p
- hsa-miR-877-5p
